GO term: axonemal B tubule inner sheath
Species: Sus scrofa
Database: Gene Ontology annotations
Description: A structural network of microtubule inner proteins (MIPs) located inside the lumen of the B tubule of the axonemal microtubule doublet that helps stabilize the B tubule.
Identifier: GO:0160112
Parent terms: is a cellular anatomical structure; part of A axonemal microtubule; part of axonemal microtubule doublet inner sheath
Aspect: cellular component
Evidence codes: IEA electronic annotation; ISS sequence or structural similarity

Genes annotated directly (3):
- CFAP45 (cilia and flagella associated protein 45): is active in, ISS
- CFAP52 (cilia and flagella associated protein 52): is active in, ISS; IEA
- ENKUR (enkurin, TRPC channel interacting protein): is active in, ISS; IEA

Genes annotated directly: is active in, IEA (8):
CFAP20, CFAP210, CFAP276, CFAP77, CFAP90, PACRG, SPMIP10, TEKTL1
